GALNT5
Homo sapiens, Harmonizome dataset Pathway Commons Protein-Protein Interactions

polypeptide N-acetylgalactosaminyltransferase 5.  (NCBI Entrez Gene Database, 11227)

Link: http://www.ncbi.nlm.nih.gov/gene/11227
Set type: interacting protein
Association: protein-protein associations from low-throughput or high-throughput protein-protein interaction data
Measurement: association by data aggregation

Genes (20):
MUC4, EXT2, MUC2, MUC5B, MUC3A, MUC17, MUC16, MUC7, MUC13, MUC15, MUC1, MUC20, UBC, MUC21, MUC19, MUC5AC, MUC12, MUCL1, MUC6, MUC3B
